# TG(14:1(9Z)/18:4(6Z,9Z,12Z,15Z)/20:4(8Z,11Z,14Z,17Z))

Organism: Homo sapiens
Source: Harmonizome dataset HMDB Metabolites of Enzymes
Set type: metabolite
Association: protein-metabolite associations by manual literature curation
Measurement: association by literature curation

Genes (34):
- MGLL (monoglyceride lipase)
- SLC27A1 (solute carrier family 27 member 1)
- CD36 (CD36 molecule (CD36 blood group))
- MTTP (microsomal triglyceride transfer protein)
- LIPE (lipase E, hormone sensitive type)
- MOGAT2 (monoacylglycerol O-acyltransferase 2)
- DGAT1 (diacylglycerol O-acyltransferase 1)
- APOC3 (apolipoprotein C3)
- MOGAT3 (monoacylglycerol O-acyltransferase 3)
- PNLIP (pancreatic lipase)
- PNLIPRP1 (pancreatic lipase related protein 1)
- P4HB (prolyl 4-hydroxylase subunit beta)
- MOGAT1 (monoacylglycerol O-acyltransferase 1)
- LIPC (lipase C, hepatic type)
- CPT1A (carnitine palmitoyltransferase 1A)
- CES1 (carboxylesterase 1)
- PNPLA3 (patatin like domain 3, 1-acylglycerol-3-phosphate O-acyltransferase)
- PNLIPRP2 (pancreatic lipase related protein 2 (gene/pseudogene))
- CETP (cholesteryl ester transfer protein)
- PLB1 (phospholipase B1)
- APOA5 (apolipoprotein A5)
- APOB (apolipoprotein B)
- PNPLA4 (patatin like domain 4, phospholipase and triacylglycerol lipase)
- LIPF (lipase F, gastric type)
- APOA1 (apolipoprotein A1)
- CPT1B (carnitine palmitoyltransferase 1B)
- LPL (lipoprotein lipase)
- LIPG (lipase G, endothelial type)
- CEL (carboxyl ester lipase)
- CPT2 (carnitine palmitoyltransferase 2)
- APOA4 (apolipoprotein A4)
- LIPA (lipase A, lysosomal acid type)
- DGAT2 (diacylglycerol O-acyltransferase 2)
- APOE (apolipoprotein E)

Link: http://www.hmdb.ca/metabolites/HMDB48294
